polynucleotide 5'-hydroxyl-kinase activity (GO:0051731)
Homo sapiens, miEAA, GO Annotations indirect mature

microRNAs (94):
hsa-miR-4728-5p, hsa-miR-548t-3p, hsa-miR-4650-5p, hsa-miR-4793-3p, hsa-miR-215-5p, hsa-miR-3689c, hsa-miR-3127-3p, hsa-miR-5693, hsa-miR-7106-5p, hsa-miR-383-3p, hsa-miR-6883-5p, hsa-miR-490-3p, hsa-miR-483-3p, hsa-miR-508-5p, hsa-miR-7851-3p, hsa-miR-192-5p, hsa-miR-4659a-3p, hsa-miR-520e-3p, hsa-miR-4755-3p, hsa-miR-6799-5p, hsa-miR-6886-3p, hsa-miR-4778-3p, hsa-miR-6785-5p, hsa-miR-548s, hsa-miR-1273h-5p,
hsa-miR-3178, hsa-miR-6890-3p, hsa-miR-7151-3p, hsa-miR-1295a, hsa-miR-4659b-3p, hsa-miR-6720-5p, hsa-miR-4772-5p, hsa-miR-3689a-3p, hsa-miR-302c-3p, hsa-miR-7108-3p, hsa-miR-6849-3p, hsa-miR-4799-5p, hsa-miR-302d-3p, hsa-miR-186-3p, hsa-miR-302a-3p, hsa-miR-6512-3p, hsa-miR-3192-5p, hsa-miR-302b-3p, hsa-miR-455-3p, hsa-miR-6771-3p, hsa-miR-520h, hsa-miR-495-5p, hsa-miR-4258, hsa-miR-373-3p, hsa-miR-4252,
hsa-miR-4537, hsa-miR-6779-5p, hsa-miR-520c-3p, hsa-miR-6499-5p, hsa-miR-6756-3p, hsa-miR-520a-3p, hsa-miR-98-5p, hsa-miR-24-3p, hsa-miR-3190-5p, hsa-miR-302a-5p, hsa-miR-5088-3p, hsa-miR-149-3p, hsa-miR-4717-5p, hsa-miR-302e, hsa-miR-30b-3p, hsa-miR-520d-3p, hsa-miR-3689b-3p, hsa-miR-6780a-5p, hsa-miR-942-5p, hsa-miR-372-3p, hsa-miR-30a-5p, hsa-miR-938, hsa-miR-548aa, hsa-miR-510-3p, hsa-miR-9-3p,
hsa-miR-7703, hsa-miR-548ap-3p, hsa-miR-6749-3p, hsa-miR-212-5p, hsa-miR-520b-3p, hsa-miR-31-5p, hsa-miR-4684-5p, hsa-miR-365a-3p, hsa-miR-766-3p, hsa-miR-1972, hsa-miR-3926, hsa-miR-744-5p, hsa-miR-6778-3p, hsa-miR-6504-3p, hsa-miR-3159, hsa-miR-520g-3p, hsa-miR-150-5p, hsa-miR-4284, hsa-miR-365b-3p
